Organism: Homo sapiens
Source: ChEA3, ARCHS4 co-expression library
Content: the 300 genes whose expression follows the factor's most closely across public RNA-seq samples

Co-expressed genes (300):
RPL39P34, ZNF611, HELB, ZNF107, DNAJA3, SYDE2, SMG1P1, TIGD1, STK4, ZNF136, ZBTB37, MPV17L, AP4S1, SMG1, VPS13B, ZNF431, MDM4, ACOT11, S100A5, GIMAP1, GANAB, RPAP2, U2AF2, FAM228B, ZNF891,
ZNF562, AGO3, ATM, SLFN12L, SDF4, P4HB, CFLAR, SPATA6L, AP2M1, FAM221A, KIF27, GNB1, FRK, PTPA, CCDC125, SMG1P3, HDGF, TCF23, ZNF264, TNRC6B, PRPF19, SFT2D2, INTU, NELFB, TRAF7,
CCDC122, ZNF320, CFAP69, FAM76A, YKT6, MGAT4B, USP5, POLR2J3, ZNF8, N4BP2L2, MLF2, EIF5A, ABHD18, ZNF793, ATP9B, ZNF969P, AHCY, SZRD1, ADGRD2, XRN1, SEC61A1, CA5B, MBD5, ZNF587, RAB1B,
APH1A, LRRC59, PCDHA4, ZNF774, ZNF429, WDPCP, OLA1P3, KIAA1328, LHFPL5, ZNF850, DMAC2L, KMT2C, BCAS4, ZBTB8B, PRKCSH, OR7D2, ZNF483, WTIP, KIR3DX1, ODF2L, RPL8, ZNF665, ZNF713, ARF3, TMEM212,
TSLIG3C, DYM, AFG2A, PKM, RNF125, MTO1, PHC3, NACC1, MIPOL1, RHOC, FSIP2, ZNF506, ADAM32, GVINP1, ZNF37BP, ANKRD44, ZNF273, DDHD1, HCAR1, CA5A, CAPNS1, NPFFR1, CLN5, TPD52L2, FBXL20,
RNF187, TCAF2, B4GALNT2, NXNL2, ADAMTSL3, ZNF442, CCDC30, VARS1, SULT1B1, ZNF101, ZNF600, CENPB, BSG, VPS13C, ZNF417, GSTO2, NFE2L1, GABPB2, CHMP4B, PPP1R14B, EPC1, PKD1L2, HERC1, CCDC169, GRINA,
AP1S1, MORN3, BIRC6, LNPEP, CCDC90B, SYNE1, TRPM7, GTF2IRD2, GTF2IP7, POU5F2, ATN1, UBE2M, ZNF445, ZNF558, B4GALT2, NPAP1, ARHGDIA, ZNF674, GIPC1, GK5, ZNF382, ASPA, TMEM182, PGBD4, ASB3,
TET2, ATP1A4, MCF2L2, ZNF100, ZNF37A, LRRC57, SLC39A7, HTN1, TAF8, MRPL12, AKR1B15, IZUMO2, BAG6, ARID1B, NOMO2, CFL1, ASTN2, C5AR2, TPH2, RRN3P1, HINFP, PTMS, ERF, CD81, CTDNEP1,
XPNPEP3, FOXL2NB, USF3, IRAK1, TLCD2, FBXO15, AKT1S1, NT5DC2, NME2, PUS7L, CDC42EP1, FKBP10, CYSLTR1, SLC60A2, ZNF675, WHAMM, DVL1, PYCR1, TEX9, ZNF557, TRIM28, RPS6KA5, FAM168B, MLLT1, ZNF829,
ZNF765, AAK1, GNB2, MGA, SCRIB, SLC25A16, NPHP3, IGFL4, ANGEL2, SSRP1, PES1, PCBD2, SYNE2, MYLK3, CATSPERG, NECTIN2, CYB5R5, AKAP13, SCART1, TMED9, UBA1, SGK3, NUCB1, DOCK8, EFCAB12,
ZNF791, CARM1, ZNF726, ZNF70, SLC35A3, ZNF844, PSMD3, ELF2, TCEANC, KDELR1, ACTN4, HYPK, TRBV25-1, CCDC144A, BCAR1, SCAF1, ZNF578, ABCA9, LMNB2, PCSK7, ZNF780B, TCEANC2, JMJD1C, PRELID1, MINK1,
ALPK1, MYO1C, SUZ12P1, SZT2, DAPK2, UTRN, ATAD3A, EYS, CNOT12, ZC3H12D, LYST, RPL29, SPG11, EIF4G1, CYC1, AKT1, ZNF737, TAX1BP3, CYP2D8P, ATXN7L3, SHPRH, PARP15, WHAMMP3, MOGS, PDAP1

Transcription factor: ZNF808 (zinc finger protein 808)
